Organism: Mus musculus
Source: miEAA, NPInter mature

microRNAs (25):
- mmu-miR-682
- mmu-miR-140-3p
- mmu-miR-181b-5p
- mmu-miR-802-5p
- mmu-miR-222-3p
- mmu-miR-421-3p
- mmu-miR-181d-5p
- mmu-miR-1952
- mmu-miR-1968-5p
- mmu-miR-483-3p
- mmu-miR-223-3p
- mmu-miR-149-5p
- mmu-miR-466f-3p
- mmu-miR-1928
- mmu-miR-181a-5p
- mmu-miR-544-3p
- mmu-miR-22-3p
- mmu-miR-431-3p
- mmu-miR-760-3p
- mmu-miR-181c-5p
- mmu-miR-221-3p
- mmu-miR-683
- mmu-miR-199a-3p
- mmu-miR-199b-3p
- mmu-miR-7a-1-3p

microRNA set: Ddit4
